Organism: Homo sapiens
Source: Harmonizome dataset HMDB Metabolites of Enzymes
Set type: metabolite
Association: protein-metabolite associations by manual literature curation
Measurement: association by literature curation

Genes (34):
- PNPLA3 (patatin like domain 3, 1-acylglycerol-3-phosphate O-acyltransferase)
- P4HB (prolyl 4-hydroxylase subunit beta)
- MOGAT2 (monoacylglycerol O-acyltransferase 2)
- PNPLA4 (patatin like domain 4, phospholipase and triacylglycerol lipase)
- LIPC (lipase C, hepatic type)
- APOA4 (apolipoprotein A4)
- LPL (lipoprotein lipase)
- PNLIP (pancreatic lipase)
- APOC3 (apolipoprotein C3)
- APOA1 (apolipoprotein A1)
- CEL (carboxyl ester lipase)
- DGAT1 (diacylglycerol O-acyltransferase 1)
- LIPE (lipase E, hormone sensitive type)
- LIPG (lipase G, endothelial type)
- SLC27A1 (solute carrier family 27 member 1)
- PNLIPRP1 (pancreatic lipase related protein 1)
- CPT1B (carnitine palmitoyltransferase 1B)
- MOGAT3 (monoacylglycerol O-acyltransferase 3)
- CES1 (carboxylesterase 1)
- APOE (apolipoprotein E)
- DGAT2 (diacylglycerol O-acyltransferase 2)
- APOB (apolipoprotein B)
- CETP (cholesteryl ester transfer protein)
- CD36 (CD36 molecule (CD36 blood group))
- LIPA (lipase A, lysosomal acid type)
- PNLIPRP2 (pancreatic lipase related protein 2 (gene/pseudogene))
- MTTP (microsomal triglyceride transfer protein)
- LIPF (lipase F, gastric type)
- PLB1 (phospholipase B1)
- CPT2 (carnitine palmitoyltransferase 2)
- APOA5 (apolipoprotein A5)
- MOGAT1 (monoacylglycerol O-acyltransferase 1)
- CPT1A (carnitine palmitoyltransferase 1A)
- MGLL (monoglyceride lipase)

Gene set: TG(20:5(5Z,8Z,11Z,14Z,17Z)/20:5(5Z,8Z,11Z,14Z,17Z)/20:5(5Z,8Z,11Z,14Z,17Z))
Link: http://www.hmdb.ca/metabolites/HMDB55789
